adenylate cyclase-modulating G protein-coupled receptor signaling pathway
Arabidopsis thaliana, Gene Ontology annotations

A G protein-coupled receptor signaling pathway in which the signal is transmitted via the activation or inhibition of adenylyl cyclase activity and a subsequent change in the intracellular concentration of cyclic AMP (cAMP).

Identifier: GO:0007188
Synonyms: adenylate cyclase-modulating GPCR signaling pathway; G protein signaling, coupled to cAMP nucleotide second messenger; G protein signaling, coupled to cyclic AMP nucleotide second messenger; G protein signalling, coupled to cAMP nucleotide second messenger; G protein signalling, coupled to cyclic AMP nucleotide second messenger; G-protein signaling, coupled to cAMP nucleotide second messenger
Parent terms: is a G protein-coupled receptor signaling pathway
Child terms with annotated genes: adenylate cyclase-activating G protein-coupled receptor signaling pathway (2)
Aspect: biological process
Evidence codes: IBA biological aspect of ancestor; IEA electronic annotation

Genes annotated directly (4):
- GP ALPHA 1 (G protein alpha subunit 1): involved in, IEA; IBA
- XLG1 (extra-large G-protein 1): involved in, IBA
- XLG2 (extra-large GTP-binding protein 2): involved in, IBA
- XLG3 (extra-large GTP-binding protein 3): involved in, IBA

Further genes annotated to more specific terms (2):
AT2G20050, GCR1
